Disease: Silver-Russell syndrome due to 11p15 microduplication
Species: Homo sapiens
Database: Orphanet rare diseases and associated genes
Identifier: ORPHA:231144
Parent terms: is a Silver-Russell syndrome; is a Partial duplication of the short arm of chromosome 11 syndrome

Associated genes (2):
- H19 (H19 imprinted maternally expressed transcript): role in the phenotype, PMID:28592837
- IGF2 (insulin like growth factor 2): role in the phenotype, PMID:20503324
